# galactitol catabolic process

Organism: Pseudomonas aeruginosa PAO1
Source: Gene Ontology annotations
Aspect: biological process
Evidence codes: IBA biological aspect of ancestor

The chemical reactions and pathways resulting in the breakdown of galactitol, the hexitol derived by the reduction of the aldehyde group of either D- or L-galactose.

Genes annotated directly (2):
- PA4097 (alcohol dehydrogenase): involved in, IBA
- PA4153 (2,3-butanediol dehydrogenase): involved in, IBA

Identifier: GO:0019404
Synonyms: galactitol breakdown; galactitol catabolism; galactitol degradation
Parent terms: is a galactitol metabolic process; is a hexitol catabolic process
